Compound: LOFEPRAMINE
Species: Homo sapiens
Database: DGIdb

Targets (4):
- GMNN (geminin DNA replication inhibitor): DTC
- SLC6A2 (solute carrier family 6 member 2): inhibitor; GuideToPharmacology
- VDR (vitamin D receptor): DTC
- SLC6A4 (solute carrier family 6 member 4): inhibitor; GuideToPharmacology
